microRNA set: TMEM255A
Species: Homo sapiens
Database: miEAA, miRTarBase mature

microRNAs (2):
hsa-miR-103a-3p, hsa-miR-16-5p
